GO term: detoxification of mercury ion
Species: Macaca mulatta
Database: Gene Ontology annotations
Description: Any process that reduce or remove the toxicity of mercuric ion. These include transport of mercury away from sensitive areas and to compartments or complexes whose purpose is sequestration of mercury ion and/or reduction of mercury ion (Hg[II]) to metallic mercury (Hg[0]).
Identifier: GO:0050787
Parent terms: is a detoxification of inorganic compound; part of response to mercury ion
Child terms with annotated genes: mercury ion transport (1)
Aspect: biological process
Evidence codes: IEA electronic annotation

Genes annotated directly (1):
- PARK7 (Parkinsonism associated deglycase): involved in, IEA

Further genes annotated to more specific terms (1):
SLC39A8
